positive regulation of protein kinase B signaling (GO:0051897)
Homo sapiens, miEAA, GO Annotations indirect mature

microRNAs (1180):
hsa-let-7a-2-3p, hsa-let-7a-3p, hsa-let-7a-5p, hsa-let-7b-5p, hsa-let-7c-5p, hsa-let-7d-5p, hsa-let-7e-5p, hsa-let-7f-5p, hsa-let-7g-3p, hsa-let-7g-5p, hsa-let-7i-5p, hsa-miR-1-3p, hsa-miR-1-5p, hsa-miR-100-3p, hsa-miR-100-5p, hsa-miR-101-3p, hsa-miR-103a-3p, hsa-miR-106a-5p, hsa-miR-106b-5p, hsa-miR-107, hsa-miR-10a-3p, hsa-miR-10a-5p, hsa-miR-10b-3p, hsa-miR-10b-5p, hsa-miR-1180-3p,
hsa-miR-1185-1-3p, hsa-miR-1185-2-3p, hsa-miR-1200, hsa-miR-1205, hsa-miR-1206, hsa-miR-1207-3p, hsa-miR-1207-5p, hsa-miR-122-5p, hsa-miR-1224-3p, hsa-miR-1224-5p, hsa-miR-1225-3p, hsa-miR-1226-3p, hsa-miR-1228-5p, hsa-miR-1229-3p, hsa-miR-122b-5p, hsa-miR-1233-3p, hsa-miR-1233-5p, hsa-miR-1237-3p, hsa-miR-1238-5p, hsa-miR-124-3p, hsa-miR-1244, hsa-miR-1245a, hsa-miR-1248, hsa-miR-1249-5p, hsa-miR-1252-3p,
hsa-miR-1252-5p, hsa-miR-1253, hsa-miR-1258, hsa-miR-125a-3p, hsa-miR-125a-5p, hsa-miR-125b-1-3p, hsa-miR-125b-2-3p, hsa-miR-125b-5p, hsa-miR-126-3p, hsa-miR-1260b, hsa-miR-1261, hsa-miR-1262, hsa-miR-127-3p, hsa-miR-1270, hsa-miR-1271-5p, hsa-miR-1272, hsa-miR-1273h-5p, hsa-miR-1275, hsa-miR-1276, hsa-miR-1277-5p, hsa-miR-1278, hsa-miR-128-3p, hsa-miR-1281, hsa-miR-1283, hsa-miR-1284,
hsa-miR-1285-5p, hsa-miR-1286, hsa-miR-129-5p, hsa-miR-1292-3p, hsa-miR-1294, hsa-miR-1297, hsa-miR-1298-5p, hsa-miR-1301-3p, hsa-miR-1302, hsa-miR-1303, hsa-miR-1304-3p, hsa-miR-1304-5p, hsa-miR-1305, hsa-miR-1307-3p, hsa-miR-130a-3p, hsa-miR-130b-3p, hsa-miR-130b-5p, hsa-miR-132-3p, hsa-miR-1321, hsa-miR-1323, hsa-miR-1324, hsa-miR-133a-3p, hsa-miR-133a-5p, hsa-miR-133b, hsa-miR-134-5p,
hsa-miR-1343-3p, hsa-miR-1343-5p, hsa-miR-135a-5p, hsa-miR-135b-3p, hsa-miR-135b-5p, hsa-miR-136-5p, hsa-miR-137-3p, hsa-miR-138-2-3p, hsa-miR-138-5p, hsa-miR-139-3p, hsa-miR-139-5p, hsa-miR-140-3p, hsa-miR-140-5p, hsa-miR-141-3p, hsa-miR-141-5p, hsa-miR-142-3p, hsa-miR-142-5p, hsa-miR-143-3p, hsa-miR-144-3p, hsa-miR-145-3p, hsa-miR-145-5p, hsa-miR-1468-3p, hsa-miR-146a-5p, hsa-miR-146b-5p, hsa-miR-1470,
hsa-miR-147a, hsa-miR-148a-3p, hsa-miR-148b-3p, hsa-miR-149-3p, hsa-miR-149-5p, hsa-miR-150-3p, hsa-miR-150-5p, hsa-miR-152-3p, hsa-miR-152-5p, hsa-miR-153-3p, hsa-miR-153-5p, hsa-miR-155-3p, hsa-miR-155-5p, hsa-miR-15a-5p, hsa-miR-15b-3p, hsa-miR-15b-5p, hsa-miR-16-5p, hsa-miR-17-3p, hsa-miR-17-5p, hsa-miR-181a-5p, hsa-miR-181b-5p, hsa-miR-181c-3p, hsa-miR-181c-5p, hsa-miR-181d-5p, hsa-miR-182-5p,
hsa-miR-1827, hsa-miR-183-3p, hsa-miR-183-5p, hsa-miR-185-3p, hsa-miR-185-5p, hsa-miR-186-3p, hsa-miR-186-5p, hsa-miR-187-3p, hsa-miR-18a-3p, hsa-miR-18a-5p, hsa-miR-18b-5p, hsa-miR-1909-3p, hsa-miR-190a-3p, hsa-miR-190a-5p, hsa-miR-190b-5p, hsa-miR-1910-3p, hsa-miR-1910-5p, hsa-miR-1913, hsa-miR-1914-3p, hsa-miR-1915-5p, hsa-miR-192-5p, hsa-miR-193a-3p, hsa-miR-193b-3p, hsa-miR-194-3p, hsa-miR-194-5p,
hsa-miR-195-3p, hsa-miR-195-5p, hsa-miR-196a-3p, hsa-miR-196a-5p, hsa-miR-196b-5p, hsa-miR-197-3p, hsa-miR-1976, hsa-miR-198, hsa-miR-199a-3p, hsa-miR-199a-5p, hsa-miR-199b-3p, hsa-miR-19a-3p, hsa-miR-19b-3p, hsa-miR-200a-3p, hsa-miR-200b-3p, hsa-miR-200c-3p, hsa-miR-200c-5p, hsa-miR-202-3p, hsa-miR-202-5p, hsa-miR-203a-3p, hsa-miR-203a-5p, hsa-miR-204-3p, hsa-miR-204-5p, hsa-miR-205-3p, hsa-miR-205-5p,
hsa-miR-206, hsa-miR-208a-3p, hsa-miR-208b-3p, hsa-miR-20a-5p, hsa-miR-20b-5p, hsa-miR-21-5p, hsa-miR-210-3p, hsa-miR-210-5p, hsa-miR-211-3p, hsa-miR-211-5p, hsa-miR-2113, hsa-miR-2114-5p, hsa-miR-2115-3p, hsa-miR-2117, hsa-miR-214-3p, hsa-miR-214-5p, hsa-miR-215-5p, hsa-miR-216a-3p, hsa-miR-216a-5p, hsa-miR-217-5p, hsa-miR-218-5p, hsa-miR-219a-2-3p, hsa-miR-219a-5p, hsa-miR-22-3p, hsa-miR-221-3p,
hsa-miR-221-5p, hsa-miR-222-3p, hsa-miR-222-5p, hsa-miR-223-3p, hsa-miR-223-5p, hsa-miR-224-3p, hsa-miR-224-5p, hsa-miR-2278, hsa-miR-23a-3p, hsa-miR-23a-5p, hsa-miR-23b-3p, hsa-miR-23b-5p, hsa-miR-24-2-5p, hsa-miR-24-3p, hsa-miR-2467-3p, hsa-miR-2467-5p, hsa-miR-25-3p, hsa-miR-25-5p, hsa-miR-2681-3p, hsa-miR-2682-5p, hsa-miR-26a-1-3p, hsa-miR-26a-5p, hsa-miR-26b-3p, hsa-miR-26b-5p, hsa-miR-27a-3p,
hsa-miR-27a-5p, hsa-miR-27b-3p, hsa-miR-27b-5p, hsa-miR-28-5p, hsa-miR-2861, hsa-miR-296-3p, hsa-miR-296-5p, hsa-miR-297, hsa-miR-299-3p, hsa-miR-299-5p, hsa-miR-29a-3p, hsa-miR-29b-1-5p, hsa-miR-29b-3p, hsa-miR-29c-3p, hsa-miR-301a-3p, hsa-miR-301a-5p, hsa-miR-301b-3p, hsa-miR-301b-5p, hsa-miR-302a-3p, hsa-miR-302a-5p, hsa-miR-302b-3p, hsa-miR-302c-3p, hsa-miR-302d-3p, hsa-miR-302e, hsa-miR-3065-5p,
hsa-miR-30a-3p, hsa-miR-30a-5p, hsa-miR-30b-3p, hsa-miR-30b-5p, hsa-miR-30c-1-3p, hsa-miR-30c-2-3p, hsa-miR-30c-5p, hsa-miR-30d-3p, hsa-miR-30d-5p, hsa-miR-30e-3p, hsa-miR-30e-5p, hsa-miR-31-3p, hsa-miR-31-5p, hsa-miR-3117-3p, hsa-miR-3117-5p, hsa-miR-3121-3p, hsa-miR-3122, hsa-miR-3124-3p, hsa-miR-3125, hsa-miR-3127-3p, hsa-miR-3129-5p, hsa-miR-3133, hsa-miR-3134, hsa-miR-3139, hsa-miR-3140-3p,
hsa-miR-3144-5p, hsa-miR-3148, hsa-miR-3149, hsa-miR-3150b-3p, hsa-miR-3151-5p, hsa-miR-3153, hsa-miR-3156-5p, hsa-miR-3158-3p, hsa-miR-3160-3p, hsa-miR-3160-5p, hsa-miR-3161, hsa-miR-3162-3p, hsa-miR-3163, hsa-miR-3166, hsa-miR-3169, hsa-miR-3173-3p, hsa-miR-3175, hsa-miR-3179, hsa-miR-3180, hsa-miR-3180-3p, hsa-miR-3180-5p, hsa-miR-3185, hsa-miR-3188, hsa-miR-3189-5p, hsa-miR-3190-5p,
hsa-miR-3191-3p, hsa-miR-3191-5p, hsa-miR-3196, hsa-miR-3197, hsa-miR-32-3p, hsa-miR-32-5p, hsa-miR-3200-3p, hsa-miR-3200-5p, hsa-miR-3202, hsa-miR-320a-3p, hsa-miR-320b, hsa-miR-320c, hsa-miR-320d, hsa-miR-324-3p, hsa-miR-324-5p, hsa-miR-326, hsa-miR-328-3p, hsa-miR-329-3p, hsa-miR-331-3p, hsa-miR-335-3p, hsa-miR-335-5p, hsa-miR-337-3p, hsa-miR-338-5p, hsa-miR-339-3p, hsa-miR-339-5p,
hsa-miR-33a-3p, hsa-miR-33a-5p, hsa-miR-33b-5p, hsa-miR-340-5p, hsa-miR-342-3p, hsa-miR-342-5p, hsa-miR-346, hsa-miR-34a-3p, hsa-miR-34a-5p, hsa-miR-34b-5p, hsa-miR-34c-5p, hsa-miR-3529-3p, hsa-miR-3529-5p, hsa-miR-3606-3p, hsa-miR-3609, hsa-miR-361-5p, hsa-miR-3612, hsa-miR-3613-3p, hsa-miR-3617-3p, hsa-miR-3619-5p, hsa-miR-362-3p, hsa-miR-362-5p, hsa-miR-3622a-3p, hsa-miR-3622b-3p, hsa-miR-3622b-5p,
hsa-miR-363-3p, hsa-miR-363-5p, hsa-miR-3646, hsa-miR-3650, hsa-miR-3658, hsa-miR-365a-5p, hsa-miR-365b-5p, hsa-miR-3660, hsa-miR-3662, hsa-miR-3665, hsa-miR-3666, hsa-miR-367-3p, hsa-miR-3670, hsa-miR-3671, hsa-miR-3674, hsa-miR-3675-5p, hsa-miR-3681-3p, hsa-miR-3681-5p, hsa-miR-3685, hsa-miR-3686, hsa-miR-3688-3p, hsa-miR-3688-5p, hsa-miR-3689a-3p, hsa-miR-3689a-5p, hsa-miR-3689b-3p,
hsa-miR-3689b-5p, hsa-miR-3689c, hsa-miR-3689d, hsa-miR-3689e, hsa-miR-3689f, hsa-miR-3690, hsa-miR-3691-3p, hsa-miR-3692-3p, hsa-miR-370-3p, hsa-miR-3714, hsa-miR-371a-5p, hsa-miR-371b-5p, hsa-miR-372-3p, hsa-miR-373-3p, hsa-miR-373-5p, hsa-miR-374a-3p, hsa-miR-375-3p, hsa-miR-376a-2-5p, hsa-miR-376a-3p, hsa-miR-376a-5p, hsa-miR-376b-3p, hsa-miR-376b-5p, hsa-miR-376c-3p, hsa-miR-376c-5p, hsa-miR-377-3p,
hsa-miR-377-5p, hsa-miR-378a-3p, hsa-miR-378a-5p, hsa-miR-379-3p, hsa-miR-379-5p, hsa-miR-380-3p, hsa-miR-383-5p, hsa-miR-384, hsa-miR-3910, hsa-miR-3911, hsa-miR-3913-5p, hsa-miR-3914, hsa-miR-3915, hsa-miR-3916, hsa-miR-3919, hsa-miR-3927-3p, hsa-miR-3927-5p, hsa-miR-3928-3p, hsa-miR-3929, hsa-miR-3935, hsa-miR-3938, hsa-miR-3941, hsa-miR-3943, hsa-miR-3975, hsa-miR-3978,
hsa-miR-410-3p, hsa-miR-411-3p, hsa-miR-412-3p, hsa-miR-421, hsa-miR-422a, hsa-miR-424-5p, hsa-miR-425-5p, hsa-miR-4252, hsa-miR-4253, hsa-miR-4254, hsa-miR-4257, hsa-miR-4260, hsa-miR-4265, hsa-miR-4266, hsa-miR-4270, hsa-miR-4273, hsa-miR-4276, hsa-miR-4277, hsa-miR-4279, hsa-miR-4280, hsa-miR-4283, hsa-miR-4284, hsa-miR-4289, hsa-miR-429, hsa-miR-4290,
hsa-miR-4291, hsa-miR-4292, hsa-miR-4295, hsa-miR-4296, hsa-miR-4298, hsa-miR-4299, hsa-miR-4300, hsa-miR-4302, hsa-miR-4306, hsa-miR-4308, hsa-miR-4310, hsa-miR-432-5p, hsa-miR-4322, hsa-miR-4330, hsa-miR-4418, hsa-miR-4421, hsa-miR-4422, hsa-miR-4423-3p, hsa-miR-4424, hsa-miR-4425, hsa-miR-4426, hsa-miR-4428, hsa-miR-4429, hsa-miR-4432, hsa-miR-4433a-3p,
hsa-miR-4433a-5p, hsa-miR-4433b-5p, hsa-miR-4435, hsa-miR-4436a, hsa-miR-4436b-3p, hsa-miR-4437, hsa-miR-4438, hsa-miR-4441, hsa-miR-4447, hsa-miR-4450, hsa-miR-4452, hsa-miR-4453, hsa-miR-4456, hsa-miR-4458, hsa-miR-4464, hsa-miR-4465, hsa-miR-4469, hsa-miR-4472, hsa-miR-4473, hsa-miR-4476, hsa-miR-4478, hsa-miR-448, hsa-miR-4480, hsa-miR-4485-5p, hsa-miR-4487,
hsa-miR-4489, hsa-miR-4493, hsa-miR-4495, hsa-miR-4496, hsa-miR-449a, hsa-miR-449b-5p, hsa-miR-449c-5p, hsa-miR-4500, hsa-miR-4504, hsa-miR-4508, hsa-miR-450a-1-3p, hsa-miR-450a-2-3p, hsa-miR-4510, hsa-miR-4511, hsa-miR-4514, hsa-miR-451b, hsa-miR-452-5p, hsa-miR-4521, hsa-miR-4522, hsa-miR-4524a-5p, hsa-miR-4524b-3p, hsa-miR-4524b-5p, hsa-miR-4525, hsa-miR-4526, hsa-miR-4528,
hsa-miR-4530, hsa-miR-4531, hsa-miR-4533, hsa-miR-4534, hsa-miR-4535, hsa-miR-4536-5p, hsa-miR-4537, hsa-miR-4538, hsa-miR-4539, hsa-miR-454-3p, hsa-miR-455-3p, hsa-miR-4632-5p, hsa-miR-4635, hsa-miR-4637, hsa-miR-4638-5p, hsa-miR-4639-3p, hsa-miR-4641, hsa-miR-4643, hsa-miR-4644, hsa-miR-4645-3p, hsa-miR-4646-5p, hsa-miR-4647, hsa-miR-4648, hsa-miR-4649-3p, hsa-miR-4652-5p,
hsa-miR-4655-5p, hsa-miR-4659a-3p, hsa-miR-4659b-3p, hsa-miR-466, hsa-miR-4662a-3p, hsa-miR-4662a-5p, hsa-miR-4662b, hsa-miR-4665-5p, hsa-miR-4667-3p, hsa-miR-4668-3p, hsa-miR-4668-5p, hsa-miR-4670-3p, hsa-miR-4672, hsa-miR-4674, hsa-miR-4676-3p, hsa-miR-4677-3p, hsa-miR-4679, hsa-miR-4682, hsa-miR-4684-5p, hsa-miR-4685-5p, hsa-miR-4688, hsa-miR-4689, hsa-miR-4690-3p, hsa-miR-4692, hsa-miR-4695-3p,
hsa-miR-4697-3p, hsa-miR-4698, hsa-miR-4701-3p, hsa-miR-4701-5p, hsa-miR-4703-3p, hsa-miR-4704-3p, hsa-miR-4707-5p, hsa-miR-4709-3p, hsa-miR-4710, hsa-miR-4711-3p, hsa-miR-4714-3p, hsa-miR-4716-3p, hsa-miR-4717-5p, hsa-miR-4719, hsa-miR-4720-3p, hsa-miR-4720-5p, hsa-miR-4722-3p, hsa-miR-4722-5p, hsa-miR-4723-5p, hsa-miR-4724-5p, hsa-miR-4727-5p, hsa-miR-4728-3p, hsa-miR-4728-5p, hsa-miR-4729, hsa-miR-4731-3p,
hsa-miR-4731-5p, hsa-miR-4732-5p, hsa-miR-4733-3p, hsa-miR-4735-3p, hsa-miR-4735-5p, hsa-miR-4736, hsa-miR-4738-3p, hsa-miR-4739, hsa-miR-4747-5p, hsa-miR-4748, hsa-miR-4753-3p, hsa-miR-4753-5p, hsa-miR-4755-3p, hsa-miR-4755-5p, hsa-miR-4756-5p, hsa-miR-4758-3p, hsa-miR-4759, hsa-miR-4760-3p, hsa-miR-4761-3p, hsa-miR-4763-3p, hsa-miR-4768-3p, hsa-miR-4768-5p, hsa-miR-4769-3p, hsa-miR-4772-3p, hsa-miR-4778-3p,
hsa-miR-4779, hsa-miR-4781-5p, hsa-miR-4784, hsa-miR-4786-5p, hsa-miR-4789-3p, hsa-miR-4789-5p, hsa-miR-4793-3p, hsa-miR-4795-5p, hsa-miR-4796-3p, hsa-miR-4797-5p, hsa-miR-4799-3p, hsa-miR-4800-5p, hsa-miR-4801, hsa-miR-4804-3p, hsa-miR-483-3p, hsa-miR-484, hsa-miR-485-3p, hsa-miR-485-5p, hsa-miR-486-3p, hsa-miR-486-5p, hsa-miR-487b-3p, hsa-miR-488-5p, hsa-miR-490-3p, hsa-miR-490-5p, hsa-miR-491-5p,
hsa-miR-492, hsa-miR-494-3p, hsa-miR-495-3p, hsa-miR-496, hsa-miR-497-3p, hsa-miR-497-5p, hsa-miR-4999-3p, hsa-miR-499a-5p, hsa-miR-499b-5p, hsa-miR-5000-3p, hsa-miR-5001-3p, hsa-miR-5003-3p, hsa-miR-5003-5p, hsa-miR-5006-3p, hsa-miR-5007-5p, hsa-miR-5008-5p, hsa-miR-500a-3p, hsa-miR-500a-5p, hsa-miR-500b-5p, hsa-miR-501-5p, hsa-miR-5010-3p, hsa-miR-5010-5p, hsa-miR-5011-5p, hsa-miR-502-5p, hsa-miR-503-5p,
hsa-miR-505-3p, hsa-miR-505-5p, hsa-miR-506-3p, hsa-miR-506-5p, hsa-miR-508-3p, hsa-miR-508-5p, hsa-miR-5087, hsa-miR-5089-5p, hsa-miR-509-3-5p, hsa-miR-509-5p, hsa-miR-5090, hsa-miR-5093, hsa-miR-511-3p, hsa-miR-512-3p, hsa-miR-513a-3p, hsa-miR-513b-5p, hsa-miR-513c-3p, hsa-miR-514a-3p, hsa-miR-514b-3p, hsa-miR-518c-5p, hsa-miR-5192, hsa-miR-5193, hsa-miR-5194, hsa-miR-5195-3p, hsa-miR-5196-5p,
hsa-miR-5197-3p, hsa-miR-519a-3p, hsa-miR-519b-3p, hsa-miR-519c-3p, hsa-miR-519d-3p, hsa-miR-520a-3p, hsa-miR-520a-5p, hsa-miR-520b-3p, hsa-miR-520c-3p, hsa-miR-520d-3p, hsa-miR-520e-3p, hsa-miR-520f-3p, hsa-miR-520g-3p, hsa-miR-520h, hsa-miR-522-3p, hsa-miR-525-5p, hsa-miR-526b-3p, hsa-miR-532-5p, hsa-miR-539-3p, hsa-miR-539-5p, hsa-miR-541-3p, hsa-miR-542-3p, hsa-miR-542-5p, hsa-miR-543, hsa-miR-544a,
hsa-miR-544b, hsa-miR-545-3p, hsa-miR-545-5p, hsa-miR-548a-3p, hsa-miR-548a-5p, hsa-miR-548ab, hsa-miR-548ac, hsa-miR-548ad-5p, hsa-miR-548ae-5p, hsa-miR-548ah-5p, hsa-miR-548ak, hsa-miR-548am-5p, hsa-miR-548ap-5p, hsa-miR-548aq-5p, hsa-miR-548ar-3p, hsa-miR-548ar-5p, hsa-miR-548as-3p, hsa-miR-548as-5p, hsa-miR-548at-5p, hsa-miR-548au-3p, hsa-miR-548au-5p, hsa-miR-548av-5p, hsa-miR-548ay-5p, hsa-miR-548az-3p, hsa-miR-548az-5p,
hsa-miR-548b-5p, hsa-miR-548bb-3p, hsa-miR-548bb-5p, hsa-miR-548c-3p, hsa-miR-548c-5p, hsa-miR-548d-3p, hsa-miR-548d-5p, hsa-miR-548e-3p, hsa-miR-548f-3p, hsa-miR-548g-3p, hsa-miR-548h-3p, hsa-miR-548h-5p, hsa-miR-548i, hsa-miR-548j-5p, hsa-miR-548k, hsa-miR-548l, hsa-miR-548n, hsa-miR-548o-5p, hsa-miR-548p, hsa-miR-548q, hsa-miR-548t-5p, hsa-miR-548u, hsa-miR-548w, hsa-miR-548y, hsa-miR-548z,
hsa-miR-549a-3p, hsa-miR-550a-3p, hsa-miR-551b-5p, hsa-miR-552-3p, hsa-miR-5571-5p, hsa-miR-5572, hsa-miR-558, hsa-miR-5580-3p, hsa-miR-5582-3p, hsa-miR-5586-3p, hsa-miR-5587-3p, hsa-miR-5588-5p, hsa-miR-5589-3p, hsa-miR-5589-5p, hsa-miR-559, hsa-miR-5590-3p, hsa-miR-5590-5p, hsa-miR-5591-5p, hsa-miR-561-5p, hsa-miR-562, hsa-miR-567, hsa-miR-568, hsa-miR-5680, hsa-miR-5681a, hsa-miR-5685,
hsa-miR-5688, hsa-miR-5691, hsa-miR-5693, hsa-miR-5695, hsa-miR-5697, hsa-miR-5698, hsa-miR-5699-3p, hsa-miR-5699-5p, hsa-miR-570-3p, hsa-miR-5702, hsa-miR-573, hsa-miR-574-3p, hsa-miR-574-5p, hsa-miR-576-5p, hsa-miR-577, hsa-miR-582-5p, hsa-miR-583, hsa-miR-588, hsa-miR-590-5p, hsa-miR-592, hsa-miR-593-3p, hsa-miR-597-5p, hsa-miR-600, hsa-miR-603, hsa-miR-604,
hsa-miR-605-3p, hsa-miR-605-5p, hsa-miR-607, hsa-miR-6074, hsa-miR-6078, hsa-miR-6081, hsa-miR-6084, hsa-miR-6086, hsa-miR-6090, hsa-miR-6124, hsa-miR-6126, hsa-miR-6127, hsa-miR-6129, hsa-miR-6130, hsa-miR-6131, hsa-miR-6132, hsa-miR-6133, hsa-miR-6134, hsa-miR-615-3p, hsa-miR-615-5p, hsa-miR-616-5p, hsa-miR-619-5p, hsa-miR-620, hsa-miR-623, hsa-miR-625-5p,
hsa-miR-626, hsa-miR-627-3p, hsa-miR-629-3p, hsa-miR-630, hsa-miR-633, hsa-miR-634, hsa-miR-635, hsa-miR-636, hsa-miR-640, hsa-miR-642a-3p, hsa-miR-642b-3p, hsa-miR-644a, hsa-miR-646, hsa-miR-647, hsa-miR-648, hsa-miR-6499-3p, hsa-miR-650, hsa-miR-6501-3p, hsa-miR-6504-3p, hsa-miR-6506-5p, hsa-miR-6509-5p, hsa-miR-651-3p, hsa-miR-651-5p, hsa-miR-6510-5p, hsa-miR-6511a-3p,
hsa-miR-6511a-5p, hsa-miR-6511b-3p, hsa-miR-6511b-5p, hsa-miR-6512-3p, hsa-miR-6513-5p, hsa-miR-6514-3p, hsa-miR-6515-3p, hsa-miR-6515-5p, hsa-miR-6516-3p, hsa-miR-6516-5p, hsa-miR-653-5p, hsa-miR-654-5p, hsa-miR-655-5p, hsa-miR-656-3p, hsa-miR-657, hsa-miR-658, hsa-miR-659-5p, hsa-miR-660-3p, hsa-miR-661, hsa-miR-663a, hsa-miR-663b, hsa-miR-665, hsa-miR-6716-5p, hsa-miR-6719-3p, hsa-miR-6720-5p,
hsa-miR-6721-5p, hsa-miR-6722-3p, hsa-miR-6726-5p, hsa-miR-6727-3p, hsa-miR-6727-5p, hsa-miR-6730-3p, hsa-miR-6731-5p, hsa-miR-6732-3p, hsa-miR-6732-5p, hsa-miR-6733-3p, hsa-miR-6733-5p, hsa-miR-6735-5p, hsa-miR-6736-3p, hsa-miR-6736-5p, hsa-miR-6738-3p, hsa-miR-6738-5p, hsa-miR-6739-3p, hsa-miR-6739-5p, hsa-miR-6740-5p, hsa-miR-6741-3p, hsa-miR-6742-3p, hsa-miR-6742-5p, hsa-miR-6743-5p, hsa-miR-6745, hsa-miR-6747-3p,
hsa-miR-6747-5p, hsa-miR-6748-5p, hsa-miR-6749-3p, hsa-miR-675-3p, hsa-miR-675-5p, hsa-miR-6751-5p, hsa-miR-6752-3p, hsa-miR-6752-5p, hsa-miR-6753-5p, hsa-miR-6754-5p, hsa-miR-6755-3p, hsa-miR-6756-3p, hsa-miR-6756-5p, hsa-miR-6758-5p, hsa-miR-676-5p, hsa-miR-6760-3p, hsa-miR-6760-5p, hsa-miR-6761-5p, hsa-miR-6762-3p, hsa-miR-6763-3p, hsa-miR-6764-3p, hsa-miR-6765-3p, hsa-miR-6765-5p, hsa-miR-6766-5p, hsa-miR-6768-3p,
hsa-miR-6768-5p, hsa-miR-6769a-5p, hsa-miR-6769b-5p, hsa-miR-6770-5p, hsa-miR-6771-3p, hsa-miR-6774-5p, hsa-miR-6775-5p, hsa-miR-6776-5p, hsa-miR-6777-5p, hsa-miR-6778-3p, hsa-miR-6778-5p, hsa-miR-6779-5p, hsa-miR-6780a-5p, hsa-miR-6783-3p, hsa-miR-6784-3p, hsa-miR-6785-5p, hsa-miR-6787-3p, hsa-miR-6788-5p, hsa-miR-6790-3p, hsa-miR-6791-3p, hsa-miR-6791-5p, hsa-miR-6793-3p, hsa-miR-6794-3p, hsa-miR-6794-5p, hsa-miR-6795-3p,
hsa-miR-6796-5p, hsa-miR-6797-5p, hsa-miR-6798-3p, hsa-miR-6798-5p, hsa-miR-6799-5p, hsa-miR-6801-3p, hsa-miR-6802-3p, hsa-miR-6803-5p, hsa-miR-6804-5p, hsa-miR-6805-3p, hsa-miR-6806-5p, hsa-miR-6807-3p, hsa-miR-6807-5p, hsa-miR-6808-5p, hsa-miR-6809-3p, hsa-miR-6810-3p, hsa-miR-6810-5p, hsa-miR-6811-3p, hsa-miR-6811-5p, hsa-miR-6816-5p, hsa-miR-6817-3p, hsa-miR-6817-5p, hsa-miR-6818-3p, hsa-miR-6818-5p, hsa-miR-6821-3p,
hsa-miR-6823-5p, hsa-miR-6824-3p, hsa-miR-6825-5p, hsa-miR-6826-3p, hsa-miR-6827-5p, hsa-miR-6829-3p, hsa-miR-6830-5p, hsa-miR-6831-5p, hsa-miR-6832-3p, hsa-miR-6832-5p, hsa-miR-6833-3p, hsa-miR-6835-3p, hsa-miR-6835-5p, hsa-miR-6836-3p, hsa-miR-6836-5p, hsa-miR-6837-5p, hsa-miR-6838-5p, hsa-miR-6840-3p, hsa-miR-6841-3p, hsa-miR-6841-5p, hsa-miR-6842-5p, hsa-miR-6844, hsa-miR-6845-3p, hsa-miR-6847-3p, hsa-miR-6847-5p,
hsa-miR-6849-3p, hsa-miR-6849-5p, hsa-miR-6851-5p, hsa-miR-6852-5p, hsa-miR-6853-3p, hsa-miR-6856-5p, hsa-miR-6857-5p, hsa-miR-6858-5p, hsa-miR-6859-5p, hsa-miR-6861-3p, hsa-miR-6862-3p, hsa-miR-6862-5p, hsa-miR-6864-5p, hsa-miR-6867-5p, hsa-miR-6868-3p, hsa-miR-6870-5p, hsa-miR-6873-3p, hsa-miR-6873-5p, hsa-miR-6875-3p, hsa-miR-6876-3p, hsa-miR-6876-5p, hsa-miR-6879-5p, hsa-miR-6880-5p, hsa-miR-6881-5p, hsa-miR-6882-5p,
hsa-miR-6883-5p, hsa-miR-6884-3p, hsa-miR-6884-5p, hsa-miR-6887-3p, hsa-miR-6888-3p, hsa-miR-6889-5p, hsa-miR-6890-3p, hsa-miR-6891-5p, hsa-miR-6893-3p, hsa-miR-6893-5p, hsa-miR-6894-5p, hsa-miR-6895-3p, hsa-miR-7-1-3p, hsa-miR-7-2-3p, hsa-miR-7-5p, hsa-miR-708-3p, hsa-miR-708-5p, hsa-miR-7106-3p, hsa-miR-7106-5p, hsa-miR-7108-3p, hsa-miR-7109-3p, hsa-miR-7109-5p, hsa-miR-7110-3p, hsa-miR-7110-5p, hsa-miR-7111-5p,
hsa-miR-7112-5p, hsa-miR-7113-5p, hsa-miR-7151-5p, hsa-miR-7152-3p, hsa-miR-7153-3p, hsa-miR-7156-5p, hsa-miR-7157-5p, hsa-miR-7159-5p, hsa-miR-7160-5p, hsa-miR-7161-3p, hsa-miR-7161-5p, hsa-miR-7162-3p, hsa-miR-744-5p, hsa-miR-759, hsa-miR-760, hsa-miR-761, hsa-miR-764, hsa-miR-766-3p, hsa-miR-766-5p, hsa-miR-769-5p, hsa-miR-7703, hsa-miR-7704, hsa-miR-7843-5p, hsa-miR-7847-3p, hsa-miR-7854-3p,
hsa-miR-7855-5p, hsa-miR-7856-5p, hsa-miR-7977, hsa-miR-7978, hsa-miR-8054, hsa-miR-8060, hsa-miR-8062, hsa-miR-8063, hsa-miR-8064, hsa-miR-8069, hsa-miR-8071, hsa-miR-8073, hsa-miR-8077, hsa-miR-8079, hsa-miR-8082, hsa-miR-8083, hsa-miR-8084, hsa-miR-8085, hsa-miR-8087, hsa-miR-8485, hsa-miR-874-5p, hsa-miR-875-3p, hsa-miR-875-5p, hsa-miR-877-3p, hsa-miR-877-5p,
hsa-miR-885-3p, hsa-miR-885-5p, hsa-miR-887-5p, hsa-miR-889-3p, hsa-miR-889-5p, hsa-miR-891a-3p, hsa-miR-891b, hsa-miR-892b, hsa-miR-892c-3p, hsa-miR-892c-5p, hsa-miR-9-3p, hsa-miR-9-5p, hsa-miR-920, hsa-miR-92a-1-5p, hsa-miR-92a-2-5p, hsa-miR-92a-3p, hsa-miR-92b-3p, hsa-miR-93-3p, hsa-miR-93-5p, hsa-miR-935, hsa-miR-936, hsa-miR-937-3p, hsa-miR-937-5p, hsa-miR-939-3p, hsa-miR-939-5p,
hsa-miR-940, hsa-miR-96-5p, hsa-miR-98-5p, hsa-miR-99a-5p, hsa-miR-99b-5p
